# peptidyl-aspartic acid phosphorylation

Organism: Escherichia coli K-12
Source: Gene Ontology annotations
Aspect: biological process
Evidence codes: ISM sequence model

The phosphorylation of peptidyl-aspartic acid.

Genes annotated directly (1):
- rcsC (histidine kinase RcsC): acts upstream of or within, ISM PMID:11807084

Identifier: GO:0018217
Parent terms: is a protein phosphorylation
